# cellular response to radiation

Organism: Drosophila melanogaster
Source: Gene Ontology annotations
Aspect: biological process
Evidence codes: IMP mutant phenotype

Any process that results in a change in state or activity of a cell (in terms of movement, secretion, enzyme production, gene expression, etc.) as a result of an electromagnetic radiation stimulus. Electromagnetic radiation is a propagating wave in space with electric and magnetic components. These components oscillate at right angles to each other and to the direction of propagation.

Genes annotated directly (1):
- dmt (dalmatian): involved in, IMP PMID:20503358

Further genes annotated to more specific terms (58):
mus201, Chrac-14, fbl, TotB, lok, ninaB, p53, Rh7, CG17059, Ilp8, norpA, TotZ, TotE, mir-ban, stops, trp, Tsp42Ej, Ercc1, rdgA, Utx, skl, Galphaq, Rh6, cry, E2f1,
Dsor1, TotF, Tctp, Cds, tefu, hid, rpr, Gbeta76C, Cam, ninaD, Ku80, ebi, Rh5, Gycalpha99B, tim, PIP82, ninaE, Rh4, TotA, Xpac, Ih, TotC, Ttd14, inaD, Rh3,
Cul4, Ekar, rdgB, ninaC, Stat92E, mir-11, dco, PIP5K59B

Identifier: GO:0071478
Synonyms: cellular response to electromagnetic radiation stimulus; cellular response to radiation stimulus
Parent terms: is a response to radiation; is a cellular response to abiotic stimulus
Child terms with annotated genes: cellular response to ionizing radiation (17); cellular response to light stimulus (41)
